microRNA set: 5'-3' DNA exonuclease activity (GO:0035312)
Species: Homo sapiens
Database: miEAA, GO Annotations indirect mature

microRNAs (17):
- hsa-miR-548n
- hsa-miR-1277-5p
- hsa-miR-378a-3p
- hsa-miR-193b-3p
- hsa-miR-3924
- hsa-miR-484
- hsa-miR-324-3p
- hsa-miR-375-3p
- hsa-miR-410-3p
- hsa-miR-5011-5p
- hsa-miR-4495
- hsa-miR-320a-3p
- hsa-miR-320b
- hsa-miR-30e-5p
- hsa-miR-190a-3p
- hsa-miR-503-5p
- hsa-miR-331-3p
